Organism: Xenopus tropicalis
Source: Alliance of Genome Resources disease annotations
Evidence codes: IEA electronic annotation

Associated genes (146):
- acan (aggrecan): implicated via orthology, IEA based on Acan (Rno)
- ace (angiotensin I converting enzyme): implicated via orthology, IEA based on ACE (Hsa), Ace (Rno)
- ache (acetylcholinesterase (Cartwright blood group)): marker via orthology, IEA based on ACHE (Hsa)
- adamts12 (ADAM metallopeptidase with thrombospondin type 1 motif 12): implicated via orthology, IEA based on ADAMTS12 (Hsa)
- adamts2 (ADAM metallopeptidase with thrombospondin type 1 motif 2): implicated via orthology, IEA based on ADAMTS2 (Hsa)
- adipoq (adiponectin, C1Q and collagen domain containing): marker via orthology, IEA based on ADIPOQ (Hsa)
- adm (adrenomedullin): marker via orthology, IEA based on Adm (Rno)
- agt (angiotensinogen): implicated via orthology, IEA based on AGT (Hsa)
- agtr2 (angiotensin II receptor type 2): implicated via orthology, IEA based on Agtr2 (Rno)
- agxt2 (alanine--glyoxylate aminotransferase 2): implicated via orthology, IEA based on AGXT2 (Hsa)
- ahsg (alpha-2-HS-glycoprotein): marker via orthology, IEA based on AHSG (Hsa)
- alb (albumin): marker via orthology, IEA based on ALB (Hsa)
- aldoc (aldolase, fructose-bisphosphate C): marker via orthology, IEA based on ALDOC (Hsa)
- alox5ap (arachidonate 5-lipoxygenase activating protein): marker via orthology, IEA based on Alox5ap (Rno) | implicated via orthology, IEA based on ALOX5AP (Hsa)
- angpt1 (angiopoietin 1): marker via orthology, IEA based on Angpt1 (Rno)
- apoh (apolipoprotein H): implicated via orthology, IEA based on APOH (Hsa)
- ascl1 (achaete-scute family bHLH transcription factor 1): implicated via orthology, IEA based on Ascl1 (Rno)
- avp (arginine vasopressin): marker via orthology, IEA based on AVP (Hsa)
- bche (butyrylcholinesterase): marker via orthology, IEA based on BCHE (Hsa)
- bdnf (brain-derived neurotrophic factor): marker via orthology, IEA based on Bdnf (Rno)
- bmp4 (bone morphogenetic protein 4): implicated via orthology, IEA based on Bmp4 (Rno)
- casp2 (caspase 2): marker via orthology, IEA based on Casp2 (Rno)
- casp3.2 (caspase 3, gene 2): marker via orthology, IEA based on Casp3 (Rno)
- cast (calpastatin): implicated via orthology, IEA based on Cast (Rno)
- cd40 (CD40 molecule, TNF receptor superfamily member 5): marker via orthology, IEA based on CD40 (Hsa)
- cd44 (CD44 molecule (IN blood group)): marker via orthology, IEA based on Cd44 (Rno)
- cd63 (CD63 molecule): marker via orthology, IEA based on CD63 (Hsa)
- cfh (complement factor H): marker via orthology, IEA based on Cfh (Rno)
- cfhr5 (complement factor H related 5): marker via orthology, IEA based on Cfh (Rno)
- col4a1 (collagen, type IV, alpha 1): implicated via orthology, IEA based on COL4A1 (Hsa)
- col4a2 (collagen, type IV, alpha 2): implicated via orthology, IEA based on COL4A2 (Hsa)
- csf3 (colony stimulating factor 3): implicated via orthology, IEA based on CSF3 (Hsa)
- ctnnb1 (catenin beta 1): marker via orthology, IEA based on CTNNB1 (Hsa)
- cxcl2 (C-X-C motif chemokine ligand 2): marker via orthology, IEA based on Cxcl1 (Rno)
- cyp11b1 (cytochrome P450 family 11 subfamily B member 1): implicated via orthology, IEA based on CYP11B2 (Hsa)
- ednra (endothelin receptor type A): implicated via orthology, IEA based on Ednra (Rno)
- enpp1 (ectonucleotide pyrophosphatase/phosphodiesterase 1): implicated via orthology, IEA based on ENPP1 (Hsa)
- ephx2 (epoxide hydrolase 2, cytoplasmic): implicated via orthology, IEA based on Ephx2 (Rno); IEA based on EPHX2 (Hsa)
- erbb4 (erb-b2 receptor tyrosine kinase 4): marker via orthology, IEA based on Erbb4 (Rno)
- esr2 (estrogen receptor 2): implicated via orthology, IEA based on Esr2 (Rno)
- f12 (coagulation factor 12 (Hageman factor)): implicated via orthology, IEA based on F12 (Hsa)
- f13a1 (coagulation factor XIII, A1 polypeptide): implicated via orthology, IEA based on F13A1 (Hsa)
- f2 (coagulation factor II, thrombin): implicated via orthology, IEA based on F2 (Hsa)
- f8 (coagulation factor 8): marker via orthology, IEA based on F8 (Hsa)
- fabp2 (fatty acid binding protein 2): implicated via orthology, IEA based on FABP2 (Hsa)
- fcgr1 (Fc receptor, IgG, high affinity I): implicated via orthology, IEA based on FCGR2A (Hsa)
- fcrla (high affinity immunoglobulin gamma Fc receptor I): implicated via orthology, IEA based on FCGR2A (Hsa)
- fcrlb (Fc receptor like B): implicated via orthology, IEA based on FCGR2A (Hsa)
- fgb (fibrinogen beta chain): implicated via orthology, IEA based on FGB (Hsa)
- fgg (fibrinogen gamma chain): implicated via orthology, IEA based on FGG (Hsa)
- gas6 (growth arrest specific 6): implicated via orthology, IEA based on GAS6 (Hsa)
- gfra1 (GDNF family receptor alpha 1): marker via orthology, IEA based on Gfra1 (Rno)
- gpx3 (glutathione peroxidase 3): marker via orthology, IEA based on GPX3 (Hsa)
- gstm1 (glutathione S-transferase mu 1): implicated via orthology, IEA based on GSTM1 (Hsa)
- hdac1 (histone deacetylase 1): marker via orthology, IEA based on Hdac1 (Rno)
- hdac2 (histone deacetylase 2): marker via orthology, IEA based on HDAC2 (Hsa), Hdac2 (Rno)
- hdac4 (histone deacetylase 4): marker via orthology, IEA based on Hdac4 (Rno)
- hgf (hepatocyte growth factor): implicated via orthology, IEA based on Hgf (Rno)
- hmgcr (3-hydroxy-3-methylglutaryl-CoA reductase): implicated via orthology, IEA based on HMGCR (Hsa), Hmgcr (Rno)
- hmox1 (heme oxygenase 1): implicated via orthology, IEA based on HMOX1 (Hsa)
- hsp70 (heat shock 70kDa protein): implicated via orthology, IEA based on HSPA1B (Hsa)
- hspa1b (heat shock protein family A (Hsp70) member 1B): implicated via orthology, IEA based on HSPA1B (Hsa)
- hspa1l (heat shock protein family A (Hsp70) member 1 like): implicated via orthology, IEA based on HSPA1B (Hsa)
- ifng (interferon gamma): marker via orthology, IEA based on IFNG (Hsa)
- igf1 (insulin like growth factor 1): marker via orthology, IEA based on Igf1 (Rno); IEA based on IGF1 (Hsa)
- igf1r (insulin like growth factor 1 receptor): implicated via orthology, IEA based on IGF1R (Hsa)
- il10 (interleukin 10): marker via orthology, IEA based on Il10 (Rno) | implicated via orthology, IEA based on IL10 (Hsa), Il10 (Rno)
- il18 (interleukin 18 gene 1): marker via orthology, IEA based on Il18 (Rno)
- il4r (interleukin 4 receptor): marker via orthology, IEA based on IL4R (Hsa) | implicated via orthology, IEA based on IL4R (Hsa)
- il6 (interleukin 6): implicated via orthology, IEA based on IL6 (Hsa)
- itga2 (integrin subunit alpha 2): implicated via orthology, IEA based on ITGA2 (Hsa)
- itga2b (integrin subunit alpha 2b): implicated via orthology, IEA based on Itga2b (Rno)
- itgb3 (integrin subunit beta 3): implicated via orthology, IEA based on ITGB3 (Hsa), Itgb3 (Rno)
- jak2 (Janus kinase 2 (a protein tyrosine kinase)): implicated via orthology, IEA based on Jak2 (Rno)
- kdr (kinase insert domain receptor): implicated via orthology, IEA based on Kdr (Rno)
- kif6 (kinesin family member 6): implicated via orthology, IEA based on KIF6 (Hsa)
- kl (klotho): implicated via orthology, IEA based on KL (Hsa)
- kng1 (kininogen 1): implicated via orthology, IEA based on KNG1 (Hsa)
- ldlr (low density lipoprotein receptor): implicated via orthology, IEA based on LDLR (Hsa)
- lif (LIF, interleukin 6 family cytokine): marker via orthology, IEA based on LIF (Hsa), Lif (Rno)
- LOC100489735 (matrix metalloproteinase-18): marker via orthology, IEA based on Mmp3 (Rno)
- LOC100491214 (matrix metalloproteinase-18): marker via orthology, IEA based on Mmp3 (Rno)
- LOC100491547 (matrix metalloproteinase-18): marker via orthology, IEA based on Mmp3 (Rno)
- LOC100494132 (Fc receptor-like protein 6): implicated via orthology, IEA based on FCGR2A (Hsa)
- LOC100494223 (protein S100-B): marker via orthology, IEA based on S100B (Hsa), S100b (Rno)
- LOC100494295 (cholinesterase): marker via orthology, IEA based on BCHE (Hsa)
- LOC100494460 (Fc receptor-like protein 2): implicated via orthology, IEA based on FCGR2A (Hsa)
- LOC100494743 (intercellular adhesion molecule 5): implicated via orthology, IEA based on Icam1 (Rno)
- LOC100494903 (intercellular adhesion molecule 5): implicated via orthology, IEA based on Icam1 (Rno)
- LOC100496716 (interleukin-18): marker via orthology, IEA based on Il18 (Rno)
- LOC100497748 (thrombomodulin): marker via orthology, IEA based on THBD (Hsa)
- LOC105948365 (uncharacterized LOC105948365): implicated via orthology, IEA based on IL4R (Hsa) | marker via orthology, IEA based on IL4R (Hsa)
- LOC108644500 (intercellular adhesion molecule 3): implicated via orthology, IEA based on Icam1 (Rno)
- LOC116406858 (high affinity immunoglobulin gamma Fc receptor I-like): implicated via orthology, IEA based on FCGR2A (Hsa)
- LOC116406860 (Fc receptor-like protein 3): implicated via orthology, IEA based on FCGR2A (Hsa)
- LOC116408818 (parathyroid hormone 4-like): marker via orthology, IEA based on PTH (Hsa)
- mapk8 (mitogen-activated protein kinase 8): implicated via orthology, IEA based on Mapk8 (Rno)
- mhc2-daa (major histocompatibility complex, class II, DA alpha): implicated via orthology, IEA based on HLA-DQA1 (Hsa)
- mhc2-dab (major histocompatibility complex, class II, DA beta): implicated via orthology, IEA based on HLA-DQB1 (Hsa), HLA-DRB1 (Hsa)
- mif (macrophage migration inhibitory factor): marker via orthology, IEA based on MIF (Hsa), Mif (Rno)
- mmp1 (matrix metallopeptidase 1): implicated via orthology, IEA based on MMP1 (Hsa)
- mmp2 (matrix metallopeptidase 2): marker via orthology, IEA based on MMP2 (Hsa), Mmp2 (Rno)
- mmp9.2 (matrix metallopeptidase 9 gene 2): marker via orthology, IEA based on Mmp9 (Rno) | implicated via orthology, IEA based on MMP9 (Hsa)
- mthfr (methylenetetrahydrofolate reductase (NAD(P)H)): implicated via orthology, IEA based on MTHFR (Hsa)
- myh15 (myosin heavy chain 15): implicated via orthology, IEA based on MYH15 (Hsa)
- ndfip1 (Nedd4 family interacting protein 1): marker via orthology, IEA based on Ndfip1 (Rno)
- ndufc2 (NADH:ubiquinone oxidoreductase subunit C2): implicated via orthology, IEA based on NDUFC2 (Hsa); IEA based on Ndufc2 (Rno)
- nedd4l (NEDD4 like E3 ubiquitin protein ligase): marker via orthology, IEA based on Nedd4l (Rno)
- nefl (neurofilament light chain): marker via orthology, IEA based on NEFL (Hsa)
- ngf (nerve growth factor): implicated via orthology, IEA based on Ngf (Rno)
- nos1 (nitric oxide synthase 1): implicated via orthology, IEA based on Nos1 (Rno)
- nos2 (nitric oxide synthase 2): marker via orthology, IEA based on Nos2 (Rno)
- nos3 (nitric oxide synthase 3): implicated via orthology, IEA based on NOS3 (Hsa) | marker via orthology, IEA based on Nos3 (Rno)
- nostrin (nitric oxide synthase trafficking): marker via orthology, IEA based on Nostrin (Rno)
- nppa (natriuretic peptide A): implicated via orthology, IEA based on NPPA (Hsa)
- nr3c1 (nuclear receptor subfamily 3 group C member 1): implicated via orthology, IEA based on Nr3c1 (Rno)
- ntrk2 (neurotrophic receptor tyrosine kinase 2): marker via orthology, IEA based on Ntrk2 (Rno)
- pak1 (p21 protein (Cdc42/Rac)-activated kinase 1): marker via orthology, IEA based on PAK1 (Hsa)
- pde4d (phosphodiesterase 4D): implicated via orthology, IEA based on PDE4D (Hsa) | marker via orthology, IEA based on Pde4d (Rno)
- pde5a (phosphodiesterase 5A): implicated via orthology, IEA based on Pde5a (Rno)
- pdgfra (platelet derived growth factor receptor alpha): marker via orthology, IEA based on Pdgfra (Rno)
- pla2g7 (phospholipase A2 group VII): marker via orthology, IEA based on PLA2G7 (Hsa)
- plat (plasminogen activator, tissue): marker via orthology, IEA based on PLAT (Hsa)
- plg (plasminogen): implicated via orthology, IEA based on LPA (Hsa)
- pon2 (paraoxonase 2): implicated via orthology, IEA based on PON2 (Hsa)
- ppp1r15b (protein phosphatase 1 regulatory subunit 15B): implicated via orthology, IEA based on Ppp1r15a (Rno)
- prkcd (protein kinase C delta): implicated via orthology, IEA based on Prkcd (Rno)
- proz (protein Z, vitamin K-dependent plasma glycoprotein): implicated via orthology, IEA based on PROZ (Hsa)
- ptgds (prostaglandin D2 synthase): marker via orthology, IEA based on LCN2 (Hsa)
- ptgs2 (prostaglandin-endoperoxide synthase 2): implicated via orthology, IEA based on PTGS2 (Hsa)
- retn.3 (resistin, gene 3): implicated via orthology, IEA based on RETN (Hsa)
- rnls (renalase, FAD-dependent amine oxidase): implicated via orthology, IEA based on RNLS (Hsa)
- scnn1a (sodium channel, non voltage gated 1 alpha subunit): implicated via orthology, IEA based on SCNN1A (Hsa)
- serpine1 (serpin peptidase inhibitor, clade E (nexin, plasminogen activator inhibitor type 1), member 1): marker via orthology, IEA based on SERPINE1 (Hsa)
- src (SRC proto-oncogene, non-receptor tyrosine kinase): implicated via orthology, IEA based on Src (Rno)
- tgfa (transforming growth factor alpha): implicated via orthology, IEA based on Tgfa (Rno)
- thbd (thrombomodulin): marker via orthology, IEA based on THBD (Hsa)
- timp1 (TIMP metallopeptidase inhibitor 1): marker via orthology, IEA based on Timp1 (Rno)
- tnf (tumor necrosis factor): implicated via orthology, IEA based on TNF (Hsa) | marker via orthology, IEA based on Tnf (Rno)
- tnfrsf11b (tumor necrosis factor receptor superfamily member 11b): marker via orthology, IEA based on TNFRSF11B (Hsa)
- tnni3 (troponin I3, cardiac type): marker via orthology, IEA based on TNNI3 (Hsa)
- ucp2 (uncoupling protein 2 (mitochondrial, proton carrier)): implicated via orthology, IEA based on UCP2 (Hsa)
- vcam1 (vascular cell adhesion molecule 1): implicated via orthology, IEA based on VCAM1 (Hsa)
- vegfa (vascular endothelial growth factor A): marker via orthology, IEA based on Vegfa (Rno)
- vegfb (vascular endothelial growth factor B): marker via orthology, IEA based on Vegfa (Rno)
- XB5960289 (provisional ortholog of Fc receptor like 4): implicated via orthology, IEA based on FCGR2A (Hsa)

Further genes annotated to more specific terms (238):
epo, mhc1-uba12, anxa1, adk, mhc1-uba13.5, mhc1-uba7.3, fadd, htra4, cxcl9, casp6, mt3, cbs, mmp14, epn1, cldn5, mag, xrcc1, cyp2r1, ltc4s, ppp1r1b, hmgb1, slc1a2, slc2a1, LOC100496615, crh.2,
ghsr, gsk3b, nqo1, mapt, dynll1, mapk1, f5, ercc6, pros1, mhc1-uba13.4, gap43, calcrl, dnmt3a, ap2b1, grin3a, mhc1-uca, apcs.3, LOC105946938, polb, tpcn2, htra1, prkcg, apoe, creb1, meis2,
LOC100492966, aifm1, mhc1-uba16.4, svep1l, ogg1, ctsg, arrb2, mhc1-uba2.2, aif1l, ctsb, rpl28, LOC100485927, mhc1-uba7.6, pbx1, rbp4, ndufa13, egr2, tbxas1, a2m, ghrl, has2, grin2b, LOC100490728, pdgfrb, grin1,
gpnmb, crp.2, mhc1-uba4, slc6a1, ireb2, ppp2ca, f7, nae1, LOC101734387, serpinf1, ak1, rgma, LOC100491668, gapdh, hspa4, cacna2d1, apob, azgp1 (provisional), irf4, aqp4, mhc1-uba13, LOC108646250, hvcn1, ptprz1, mhc1-uba15,
mhc1-uba13.2, il1b, mhc1-uba14, nrg1, kcnk6, hnmt, shh, crlf2, grin3b, hif1a, nes, igf2, eif2s1, runx1, map2, c3, bad, arc, XB5802829, apoa5, mhc1-uba7.4, gdnf, apcs.2, park7, adora1,
bhmt, gch1, myrf, calcb, cxcl10, bax, grin2a, mhc1-uba6, sod1, LOC100492134, bcan, LOC116408033, crh, apaf1, LOC101735096, g6pd, mdk, crtc1, htr2b, bnip3l, tomm40, tlr2, hdac9, notch3, slc12a2,
itga9, prtn3, cd86, crp.1, mr1l, mgp, parg, rbfox3, anxa1.3, LOC100491968, npy, brinp3, ace2, lta, dcx, kcnn4, nfkbia, mtr, grpel1, LOC100497914, cxcr3.2, nampt, hdac5, mhc1-uda, mhc1-uba7.5,
ltc4s.2, fgf2, hamp, mhc1-uba2, phactr1, LOC100497762, mhc1-uaa, prcp, kalrn, bcl2, LOC100487834, nox1, mtor, ptgis, lig3, ngfr, th, bnip3, pdx1, becn1, gsn, mhc1-uba5, il7r, slc9a1, mhc1-uba1.2,
camk2a, epcam, casp9, upp1, mhc1-uba16.3, egr1, folh1, nfe2l2, mhc1-uba13.3, aldh2, sos1, parp1, mhc1-uba16, LOC101734099, itgad, vim, LOC100497496, egr4, tnfrsf1a, tyms, mhc1-uba16.2, lipg, adnp, sirt1, ncam1,
msi1, htra2, dicer1, pawr, snap91, tgfb1, cartpt, app, a2mb, smo, LOC116407803, mhc1-uba7.2, hnf1a

Disease: stroke
A cerebrovascular disease that is characterized by disruption of blood flow to the brain resulting in damage to brain cells due to a lack of oxygen.
Identifier: DOID:0051061
Synonyms: Acute Cerebrovascular Accident; acute cerebrovascular accidents; Acute Stroke; Acute Strokes; Apoplexy; Brain Vascular Accident
Parent terms: is a cerebrovascular disease
Child terms with annotated genes: ischemic stroke (5); brain infarction (282)
